# nls

Organism: Homo sapiens
Source: Harmonizome dataset GeneRIF Biological Term Annotations
Set type: biological term
Association: gene-biological term associations from literature-supported statements describing functions of genes
Measurement: association by literature curation

Genes (73):
- ADAR (adenosine deaminase RNA specific)
- AGTR1 (angiotensin II receptor type 1)
- AHRR (aryl hydrocarbon receptor repressor)
- AKT1 (AKT serine/threonine kinase 1)
- AR (androgen receptor)
- CALM1 (calmodulin 1)
- CDC73 (cell division cycle 73)
- CDKN1A (cyclin dependent kinase inhibitor 1A)
- CENPU (centromere protein U)
- DNAJC11 (DnaJ heat shock protein family (Hsp40) member C11)
- DNMT1 (DNA methyltransferase 1)
- DNTT (DNA nucleotidylexotransferase)
- DNTTIP1 (deoxynucleotidyltransferase terminal interacting protein 1)
- EGFR (epidermal growth factor receptor)
- FADD (Fas associated via death domain)
- FBP1 (fructose-bisphosphatase 1)
- FBXO32 (F-box protein 32)
- FGF1 (fibroblast growth factor 1)
- FGF2 (fibroblast growth factor 2)
- FLI1 (Fli-1 proto-oncogene, ETS transcription factor)
- FUS (FUS DNA/RNA binding protein)
- GABPB1 (GA binding protein transcription factor subunit beta 1)
- GPR158 (G protein-coupled receptor 158)
- GRB7 (growth factor receptor bound protein 7)
- GRK5 (G protein-coupled receptor kinase 5)
- HCFC1 (host cell factor C1)
- HDAC5 (histone deacetylase 5)
- HIF1A (hypoxia inducible factor 1 subunit alpha)
- IGFBP5 (insulin like growth factor binding protein 5)
- IL16 (interleukin 16)
- ING4 (inhibitor of growth family member 4)
- IPO4 (importin 4)
- IPO7 (importin 7)
- IPO8 (importin 8)
- IRF2BP2 (interferon regulatory factor 2 binding protein 2)
- KPNA1 (karyopherin subunit alpha 1)
- KPNA2 (karyopherin subunit alpha 2)
- KPNA6 (karyopherin subunit alpha 6)
- KPNA7 (karyopherin subunit alpha 7)
- KPNB1 (karyopherin subunit beta 1)
- LPIN3 (lipin 3)
- MDFIC (MyoD family inhibitor domain containing)
- NACC1 (nucleus accumbens associated 1)
- NANOG (Nanog homeobox)
- NFKB1 (nuclear factor kappa B subunit 1)
- NFKB2 (nuclear factor kappa B subunit 2)
- NUAK2 (NUAK family kinase 2)
- PCBP1 (poly(rC) binding protein 1)
- PCBP2 (poly(rC) binding protein 2)
- PCNA (proliferating cell nuclear antigen)
- PCNT (pericentrin)
- PI4KA (phosphatidylinositol 4-kinase alpha)
- PLSCR4 (phospholipid scramblase 4)
- POU2F3 (POU class 2 homeobox 3)
- PRKAR1A (protein kinase cAMP-dependent type I regulatory subunit alpha)
- PSIP1 (PC4 and SRSF1 interacting protein 1)
- PSMD9 (proteasome 26S subunit, non-ATPase 9)
- PTGS2 (prostaglandin-endoperoxide synthase 2)
- RAD51B (RAD51 paralog B)
- RAG2 (recombination activating 2)
- RCC1 (regulator of chromosome condensation 1)
- REST (RE1 silencing transcription factor)
- RIPK3 (receptor interacting serine/threonine kinase 3)
- SENP2 (SUMO specific peptidase 2)
- SP1 (Sp1 transcription factor)
- SRY (sex determining region Y)
- TNPO1 (transportin 1)
- TNPO2 (transportin 2)
- TP53 (tumor protein p53)
- TPR (translocated promoter region, nuclear basket protein)
- TWIST1 (twist family bHLH transcription factor 1)
- USP22 (ubiquitin specific peptidase 22)
- XPO7 (exportin 7)
